Organism: Homo sapiens
Source: miEAA, GO Annotations indirect mature

microRNAs (29):
hsa-miR-103a-3p, hsa-miR-107, hsa-miR-1228-3p, hsa-miR-1255a, hsa-miR-1255b-5p, hsa-miR-1277-5p, hsa-miR-133a-3p, hsa-miR-133b, hsa-miR-15a-5p, hsa-miR-15b-5p, hsa-miR-16-5p, hsa-miR-195-5p, hsa-miR-3074-3p, hsa-miR-424-5p, hsa-miR-425-5p, hsa-miR-4643, hsa-miR-4667-3p, hsa-miR-4717-3p, hsa-miR-4802-3p, hsa-miR-490-5p, hsa-miR-497-5p, hsa-miR-5581-3p, hsa-miR-5587-5p, hsa-miR-642a-3p, hsa-miR-642b-3p,
hsa-miR-6744-5p, hsa-miR-6838-5p, hsa-miR-6865-3p, hsa-miR-92b-3p

microRNA set: histone H2AK15 ubiquitin ligase activity (GO:0140858)
